Gene set: 4-aminobutyrate transaminase complex
Species: Homo sapiens
Database: Enrichr library Jensen COMPARTMENTS
Set type: proteins located in a subcellular compartment
Resource: http://compartments.jensenlab.org/

Genes (88):
ABAT, ADHFE1, AFF1, AFM, AGXT2, AIRE, AKR1A1, AKR7A2, ALDH5A1, ALDH9A1, ALPP, ATP2B2, ATP2B3, BMP8B, BPIFA1, CASTOR3P, CHAT, COMT, CSAD, CST2, DCK, DDC, DEF6, FABP6, FLNA,
FOXF1, GABARAP, GABBR2, GABRA3, GABRA4, GABRB2, GABRG3, GAD1, GAD2, GADL1, GJD2, GLS, GLS2, GLUD1, GLUL, GOT1, H6PD, IDH3A, IDH3B, JAKMIP1, JAKMIP2, KARS1, MAOA, MAOB, MAPK14,
MIR155HG, MPV17, NPY, NRCAM, NRXN1, NRXN3, NT5M, OAT, OGDH, OXTR, PAX3, PIPOX, POU3F4, PREP, PTK7, R3HCC1L, RRM2B, SLC12A5, SLC17A5, SLC25A16, SLC32A1, SLC6A1, SLC6A11, SLC6A12, SLC6A13,
SUCLA2, SUCLG1, THPO, TK1, TMEM11, TOX, TRIM25, TTK, TXLNG, UBL4A, UBR5, VPS13A, XK
